Organism: Mus musculus
Source: Alliance of Genome Resources disease annotations
Evidence codes: IEA electronic annotation

Associated genes (1):
- Cpt2: implicated via orthology, IEA based on CPT2 (Hsa)

Disease: carnitine palmitoyltransferase II deficiency
A lipid metabolism disorder characterized by an enzymatic defect that prevents long-chain fatty acids from being transported into the mitochondria.
Identifier: DOID:0060235
Synonyms: carnitine palmitoyl transferase 2 deficiency; carnitine palmitoyltransferase 2 deficiency; carnitine palmitoyltransferase deficiency type 2; CPT2 deficiency; CPT-II; CPT II deficiency
Parent terms: is a lipid metabolism disorder
